Organism: Xenopus laevis
Source: Alliance of Genome Resources disease annotations
Evidence codes: IEA electronic annotation

Associated genes (14):
- tfdp1.L (transcription factor Dp-1 L homeolog): implicated via orthology, IEA based on TFDP1 (Hsa)
- taf1b.L (TATA-box binding protein associated factor, RNA polymerase I, B L homeolog): implicated via orthology, IEA based on TAF1B (Hsa)
- pole.L (polymerase (DNA directed), epsilon, catalytic subunit L homeolog): implicated via orthology, IEA based on POLE (Hsa)
- mlh1.S (mutL homolog 1 S homeolog): implicated via orthology, IEA based on MLH1 (Hsa)
- tp53.L (tumor protein p53 L homeolog): implicated via orthology, IEA based on TP53 (Hsa)
- tp53.S (tumor protein p53 S homeolog): implicated via orthology, IEA based on TP53 (Hsa)
- tgfbr2.S (transforming growth factor beta receptor 2 S homeolog): implicated via orthology, IEA based on TGFBR2 (Hsa)
- rnaset2.L (ribonuclease T2 L homeolog): implicated via orthology, IEA based on RNASET2 (Hsa)
- msh2.L (mutS homolog 2 L homeolog): implicated via orthology, IEA based on MSH2 (Hsa)
- msh6.L (mutS homolog 6 L homeolog): implicated via orthology, IEA based on MSH6 (Hsa)
- tgfbr2.L (transforming growth factor beta receptor 2 L homeolog): implicated via orthology, IEA based on TGFBR2 (Hsa)
- pms2.L: implicated via orthology, IEA based on PMS2 (Hsa)
- aste1.L (asteroid homolog 1 L homeolog): implicated via orthology, IEA based on ASTE1 (Hsa)
- tfdp1.S (transcription factor Dp-1 S homeolog): implicated via orthology, IEA based on TFDP1 (Hsa)

Disease: mismatch repair cancer syndrome
A syndrome characterized by predisposition for development of a broad spectrum of malignancies during childhood, including mainly brain, hematological and gastrointestinal cancers that has material basis in homozygous or compound heterozygous mutation in the mismatch repair genes MLH1, MSH2, MSH6, or PMS2 on chromosomes 3p22.2, 2p21-p16, 2p16.3, and 7p22.1, respectively.
Identifier: DOID:0112182
Synonyms: childhood cancer syndrome; CMMRDS; CMMR-D syndrome; CNS tumors with Familial polyposis of the colon; CONSTITUTIONAL MISMATCH REPAIR DEFICIENCY SYNDROME; mismatch repair cancer syndromes
Parent terms: is a autosomal recessive disease; is a Hereditary Neoplastic Syndromes; is a Brain Neoplasms; is a Colorectal Neoplasms
